Organism: Homo sapiens
Source: Harmonizome dataset PFOCR Pathway Figure Associations 2023
Set type: pathway

Genes (16):
- TLR6 (toll like receptor 6)
- TLR1 (toll like receptor 1)
- IRAK1 (interleukin 1 receptor associated kinase 1)
- IRF3 (interferon regulatory factor 3)
- TAB2 (TGF-beta activated kinase 1 (MAP3K7) binding protein 2)
- IRF7 (interferon regulatory factor 7)
- MAL (mal, T cell differentiation protein (MAL blood group))
- TLR3 (toll like receptor 3)
- IRAK4 (interleukin 1 receptor associated kinase 4)
- TRAF3 (TNF receptor associated factor 3)
- IRAK2 (interleukin 1 receptor associated kinase 2)
- TLR9 (toll like receptor 9)
- TLR7 (toll like receptor 7)
- TAB3 (TGF-beta activated kinase 1 (MAP3K7) binding protein 3)
- MYD88 (MYD88 innate immune signal transduction adaptor)
- TBK1 (TANK binding kinase 1)

Set: PMC2962956__F1
Toll-like receptor (TLR) signalling and inhibition by viral proteins (Pathway Figure Optical Character Recognition, )
Study: PMC2962956
Link: https://pfocr.wikipathways.org/figures/PMC2962956__F1.html
